Organism: Homo sapiens
Source: miEAA, miRWalk Pathways mature

microRNAs (55):
- hsa-miR-93-5p
- hsa-miR-1303
- hsa-miR-26b-5p
- hsa-miR-422a
- hsa-miR-33a-5p
- hsa-miR-26b-3p
- hsa-miR-25-3p
- hsa-miR-155-5p
- hsa-miR-193b-3p
- hsa-miR-96-5p
- hsa-miR-125b-5p
- hsa-miR-758-3p
- hsa-miR-324-5p
- hsa-miR-186-5p
- hsa-miR-760
- hsa-miR-149-5p
- hsa-miR-33b-5p
- hsa-miR-205-5p
- hsa-miR-484
- hsa-miR-34a-5p
- hsa-miR-148b-3p
- hsa-let-7e-5p
- hsa-miR-138-5p
- hsa-miR-744-5p
- hsa-miR-92b-3p
- hsa-miR-192-5p
- hsa-miR-27a-3p
- hsa-miR-26a-5p
- hsa-miR-338-5p
- hsa-miR-9-5p
- hsa-miR-223-3p
- hsa-let-7b-5p
- hsa-miR-19a-3p
- hsa-miR-32-5p
- hsa-miR-185-5p
- hsa-miR-29c-3p
- hsa-miR-19b-3p
- hsa-miR-130a-3p
- hsa-miR-500a-3p
- hsa-miR-29a-3p
- hsa-miR-215-5p
- hsa-miR-545-3p
- hsa-miR-615-3p
- hsa-miR-92a-3p
- hsa-miR-1-3p
- hsa-miR-98-5p
- hsa-miR-877-3p
- hsa-miR-122-5p
- hsa-miR-335-5p
- hsa-miR-130b-3p
- hsa-miR-183-5p
- hsa-miR-30a-5p
- hsa-miR-128-3p
- hsa-miR-124-3p
- hsa-miR-191-5p

microRNA set: WP430 Statin Pathway
